Compound: Vitamin MK 1
Species: Homo sapiens
Database: DSigDB
Evidence: ChEMBL activity

Targets (1):
- NR1I2 (nuclear receptor subfamily 1 group I member 2)
